Organism: Aspergillus nidulans FGSC A4
Source: Gene Ontology annotations
Aspect: cellular component
Evidence codes: IBA biological aspect of ancestor; IEA electronic annotation

Genes annotated directly (6):
- ANIA_06906 (E3 ubiquitin-protein ligase PRP19): part of, IBA
- ANIA_05827 (putative mRNA splicing factor RNA helicase (Cdc28)): part of, IEA
- ANIA_08001 (mRNA splicing protein YJU2): part of, IBA; IEA
- slt11 (protein slt11): part of, IBA
- cwc2 (protein cwc2): part of, IBA
- clf1 (protein clf1): part of, IEA

GO term: U2-type catalytic step 1 spliceosome
A spliceosomal complex that is formed by the displacement of the U1 and U4 snRNPs from the precatalytic spliceosome; the U2, U5 and U6 snRNPs remain associated with the mRNA. This complex, sometimes called the activated spliceosome, is the catalytically active form of the spliceosome, and includes many proteins in addition to those found in the U2, and U5 and U6 snRNPs.
Identifier: GO:0071006
Synonyms: major catalytic step 1 spliceosome; U2-type activated spliceosome
Parent terms: is a U2-type spliceosomal complex; is a catalytic step 1 spliceosome
